# positive regulation of response to endoplasmic reticulum stress

Organism: Mus musculus
Source: Gene Ontology annotations
Aspect: biological process
Evidence codes: IEA electronic annotation; IMP mutant phenotype; ISO sequence orthology

Any process that activates or increases the frequency, rate or extent of response to endoplasmic reticulum stress.

Genes annotated directly (3):
- Shisa5 (shisa family member 5): involved in, IEA; ISO
- App (amyloid beta precursor protein): involved in, ISO
- Fcgr2b (Fc receptor, IgG, low affinity IIb): involved in, IMP (occurs in cerebral cortex neuron; part of cellular response to amyloid-beta) PMID:23921129; ISO

Further genes annotated to more specific terms (32):
- Ddit3 (DNA-damage inducible transcript 3)
- Ubqln2 (ubiquilin 2)
- Tmem67 (transmembrane protein 67)
- Rnf183 (ring finger protein 183)
- Tmx1 (thioredoxin-related transmembrane protein 1)
- Bcap31 (B cell receptor associated protein 31)
- Tmem33 (transmembrane protein 33)
- Stub1 (STIP1 homology and U-Box containing protein 1)
- Usp13 (ubiquitin specific peptidase 13 (isopeptidase T-3))
- Ern1 (endoplasmic reticulum to nucleus signalling 1)
- Atxn3 (ataxin 3)
- Bag6 (BCL2-associated athanogene 6)
- Sirt1 (sirtuin 1)
- Sgta (small glutamine-rich tetratricopeptide repeat (TPR)-containing, alpha)
- Agr2 (anterior gradient 2)
- Rnft2 (ring finger protein, transmembrane 2)
- Serinc3 (serine incorporator 3)
- Rnft1 (ring finger protein, transmembrane 1)
- Cav1 (caveolin 1, caveolae protein)
- Atf6 (activating transcription factor 6)
- Eif2ak3 (eukaryotic translation initiation factor 2 alpha kinase 3)
- Sik2 (salt inducible kinase 2)
- Spop (speckle-type BTB/POZ protein)
- Tmem259 (transmembrane protein 259)
- Rnf185 (ring finger protein 185)
- Herpud1 (homocysteine-inducible, endoplasmic reticulum stress-inducible, ubiquitin-like domain member 1)
- Nck1 (non-catalytic region of tyrosine kinase adaptor protein 1)
- Ptpn2 (protein tyrosine phosphatase, non-receptor type 2)
- Bok (BCL2-related ovarian killer)
- Ubqln1 (ubiquilin 1)
- Nck2 (non-catalytic region of tyrosine kinase adaptor protein 2)
- Pik3r1 (phosphoinositide-3-kinase regulatory subunit 1)

Identifier: GO:1905898
Synonyms: positive regulation of cellular response to endoplasmic reticulum stress; positive regulation of ER stress response; positive regulation of response to ER stress; up regulation of cellular response to endoplasmic reticulum stress; up regulation of ER stress response; up regulation of response to endoplasmic reticulum stress
Parent terms: is a positive regulation of cellular process; is a positive regulation of response to stimulus; is a regulation of response to endoplasmic reticulum stress
Regulates: positively regulates response to endoplasmic reticulum stress
Child terms with annotated genes: positive regulation of endoplasmic reticulum unfolded protein response (8); positive regulation of endoplasmic reticulum stress-induced intrinsic apoptotic signaling pathway (10); positive regulation of ERAD pathway (17)
